GO term: filopodium assembly
Species: Canis lupus familiaris
Database: Gene Ontology annotations
Description: The assembly of a filopodium, a thin, stiff protrusion extended by the leading edge of a motile cell such as a crawling fibroblast or amoeba, or an axonal growth cone.
Identifier: GO:0046847
Parent terms: is a plasma membrane bounded cell projection assembly
Aspect: biological process
Evidence codes: IBA biological aspect of ancestor; IEA electronic annotation

Genes annotated directly (1):
- SPATA13 (spermatogenesis associated 13): involved in, IBA

Genes annotated directly: involved in, IEA (8):
PPP1R9B, S1PR2, RAB17, SPAG6, SPEF1, EZR, SRGAP2, FMNL3

Genes annotated directly: involved in, IBA; IEA (5):
- FGD3 (FYVE, RhoGEF and PH domain containing 3)
- FGD1 (FYVE, RhoGEF and PH domain containing 1)
- FGD2 (FYVE, RhoGEF and PH domain containing 2)
- VSTM5 (V-set and transmembrane domain containing 5)
- FGD4 (FYVE, RhoGEF and PH domain containing 4)
